Organism: Macaca mulatta
Source: Gene Ontology annotations
Aspect: biological process
Evidence codes: IEA electronic annotation

Genes annotated directly (2):
- DLL4 (delta like canonical Notch ligand 4): involved in, IEA
- RBPJ (recombination signal binding protein for immunoglobulin kappa J region): involved in, IEA

GO term: blood vessel lumenization
The process in which a developing blood vessel forms an endothelial lumen through which blood will flow.
Identifier: GO:0072554
Parent terms: is a endothelial tube morphogenesis; part of blood vessel morphogenesis
